Relations of Homo sapiens PLP2 in MSigDB transcription factor motif sets, through Pathway Commons

PLP2 has its expression controlled by ELK1; HAND1; JUN; PAX4; RREB1; TCF3; TFAP2A; TFAP2C.